Organism: Mus musculus
Source: TransmiR v3, ChIP-seq

Level 1: binding at a predicted promoter (56):
- mmu-mir-701
- mmu-mir-762
- mmu-mir-1945
- mmu-mir-8120
- mmu-mir-5119
- mmu-mir-196b
- mmu-mir-12193
- mmu-mir-7657
- mmu-mir-12192
- mmu-mir-1843a
- mmu-mir-8105
- mmu-mir-713
- mmu-mir-107
- mmu-mir-3569
- mmu-mir-688
- mmu-mir-1902
- mmu-mir-7669
- mmu-mir-12202
- mmu-mir-6995
- mmu-mir-331
- mmu-mir-7041
- mmu-mir-5129
- mmu-mir-707
- mmu-mir-187
- mmu-mir-5098
- mmu-mir-21a
- mmu-mir-3473d
- mmu-mir-12201
- mmu-mir-3063
- mmu-mir-3092
- mmu-mir-7065
- mmu-mir-6987
- mmu-mir-1956
- mmu-mir-7237
- mmu-mir-12206
- mmu-mir-6899
- mmu-mir-5104b
- mmu-mir-12197
- mmu-mir-101c
- mmu-mir-5615-1
- mmu-mir-219b
- mmu-mir-5136
- mmu-mir-6374
- mmu-mir-7044
- mmu-mir-1946b
- mmu-mir-6236
- mmu-mir-6402
- mmu-mir-7012
- mmu-mir-9-3
- mmu-mir-5106
- mmu-mir-138-2
- mmu-mir-5627
- mmu-mir-135b
- mmu-mir-8109
- mmu-mir-126a
- mmu-mir-130a

Level 2: binding at a promoter supported by high-throughput data (173):
mmu-let-7a-1, mmu-let-7d, mmu-let-7f-1, mmu-let-7f-2, mmu-let-7g, mmu-let-7i, mmu-mir-103-1, mmu-mir-103-2, mmu-mir-106b, mmu-mir-1190, mmu-mir-1191a, mmu-mir-128-1, mmu-mir-1291, mmu-mir-1306, mmu-mir-148a, mmu-mir-153, mmu-mir-15b, mmu-mir-16-2, mmu-mir-186, mmu-mir-1893, mmu-mir-1896, mmu-mir-1898, mmu-mir-191, mmu-mir-1929, mmu-mir-1930,
mmu-mir-1931, mmu-mir-1936, mmu-mir-1938, mmu-mir-1947, mmu-mir-1957a, mmu-mir-1958, mmu-mir-1960, mmu-mir-1966, mmu-mir-1967, mmu-mir-1982, mmu-mir-207, mmu-mir-25, mmu-mir-26b, mmu-mir-2861, mmu-mir-28a, mmu-mir-3058, mmu-mir-3061, mmu-mir-3064, mmu-mir-3068, mmu-mir-3076, mmu-mir-3077, mmu-mir-3084-2, mmu-mir-3091, mmu-mir-3098, mmu-mir-30c-1,
mmu-mir-30e, mmu-mir-3108, mmu-mir-3113, mmu-mir-32, mmu-mir-326, mmu-mir-33, mmu-mir-3473e, mmu-mir-3473g, mmu-mir-350, mmu-mir-3535, mmu-mir-3572, mmu-mir-3618, mmu-mir-3960, mmu-mir-425, mmu-mir-5113, mmu-mir-5122, mmu-mir-5123, mmu-mir-5125, mmu-mir-5618, mmu-mir-5619, mmu-mir-5623, mmu-mir-598, mmu-mir-6353, mmu-mir-6359, mmu-mir-6391,
mmu-mir-6516, mmu-mir-677, mmu-mir-6898, mmu-mir-6904, mmu-mir-6905, mmu-mir-6907, mmu-mir-6910, mmu-mir-6913, mmu-mir-6920, mmu-mir-6926, mmu-mir-6927, mmu-mir-6928, mmu-mir-693, mmu-mir-6930, mmu-mir-6932, mmu-mir-6933, mmu-mir-6935, mmu-mir-6936, mmu-mir-6948, mmu-mir-6952, mmu-mir-6955, mmu-mir-6963, mmu-mir-6967-1, mmu-mir-6967-2, mmu-mir-697,
mmu-mir-6973b, mmu-mir-6975, mmu-mir-6976, mmu-mir-6979, mmu-mir-6984, mmu-mir-6986, mmu-mir-6994, mmu-mir-6997, mmu-mir-6998, mmu-mir-6999, mmu-mir-7002, mmu-mir-7003, mmu-mir-7008, mmu-mir-7013, mmu-mir-7016, mmu-mir-7019, mmu-mir-7021, mmu-mir-7022, mmu-mir-7024, mmu-mir-7026, mmu-mir-7027, mmu-mir-7029, mmu-mir-7033, mmu-mir-7036a, mmu-mir-7036b,
mmu-mir-7038, mmu-mir-7061, mmu-mir-7063, mmu-mir-7068, mmu-mir-7069, mmu-mir-7070, mmu-mir-7071, mmu-mir-7073, mmu-mir-7074, mmu-mir-7075, mmu-mir-7077, mmu-mir-7078, mmu-mir-7079, mmu-mir-7081, mmu-mir-7082, mmu-mir-7087, mmu-mir-7089, mmu-mir-709, mmu-mir-7090, mmu-mir-719, mmu-mir-721, mmu-mir-7219, mmu-mir-7227, mmu-mir-7231, mmu-mir-7238,
mmu-mir-7578, mmu-mir-760, mmu-mir-7648, mmu-mir-7650, mmu-mir-7652, mmu-mir-7653, mmu-mir-7654, mmu-mir-7655, mmu-mir-7665, mmu-mir-7666, mmu-mir-7a-1, mmu-mir-8092, mmu-mir-8093, mmu-mir-8094, mmu-mir-8097, mmu-mir-8101, mmu-mir-8102, mmu-mir-8104, mmu-mir-8108, mmu-mir-8112, mmu-mir-877, mmu-mir-93, mmu-mir-98

Transcription factor: Ncaph2 (non-SMC condensin II complex, subunit H2)
